Organism: Homo sapiens
Source: Enrichr library ARCHS4 IDG Coexp
Set type: genes whose expression correlates most with the named gene across public RNA-seq samples
Resource: http://amp.pharm.mssm.edu/archs4

Genes (299):
RP11-77H9.1, SLC28A2, DNAH12, MRPS17P1, ZNF26, ZNF283, CFAP54, LYRM4, CCDC146, BTBD7P1, RP11-307A17.2, DNAH7, EFCAB11, ZNF99, RP11-15G8.1, MGAT4C, ZNF554, ZBTB25, POLR2J3, OAZ3, HERC2P5, ZNF785, ZNF713, RP11-339B9.1, LRRC71,
MARVELD3, XKR9, NAALADL2, VWA5B1, TTC6, IQANK1, C2CD3, RP11-1348G14.1, MPLKIP, USP8, RP1-34L19.1, DMAC2L, FBXL20, RP11-570L14.1, CFAP221, CATSPERB, XPNPEP3, RTEL1P1, RP11-270M14.1, OPA3, ODAD1, ODF2L, SLC26A8, TMEM231, VWA3A,
ZNF70, MANSC1, CFAP74, TMEM213, IFT22, IDO2, NMNAT1, CHST6, PRR19, ZKSCAN3, CCNB3P1, CFAP263, SHOX, DNAH3, SPIRE2, RP11-583F2.1, SPAG17, LRRC57, CCDC24, ZNF419, AFMID, RP11-624J6.2, NF1P8, CFAP97D1, MGC2752,
ADAM29, AP005901.1, GATAD1, IZUMO2, RP11-484L7.2, ADAMTS4, EFCAB12, MPV17L, PCDHGA6, GABPB2, C4orf36, ZNF716, CCDC170, CC2D2A, ZIK1P1, IBA57, ZNF726, DNAH9, RPS6KA5, OLA1P2, SPACA6, TEKT3, PTH2R, ERCC4, KCNK6,
SENP7, TCEANC2, HCAR1, ZNF788P, SLC36A2, C1orf167, NWD1, PEX26, TRIM73, KLHL33, MEIOC, PCDHA4, CENPK, ZNF527, TBC1D8B, NDUFV3, CEACAM22P, DRC3, ATF6B, ACOT11, L2HGDH, ZNF891, AC111200.2, OPHN1, SLC9A4,
ZNF445, AC110926.4, KIN, MYCBPAP, GEMIN6, METTL21A, DNAAF1, HOATZ, FTO, LRRC74B, PDE4C, F2RL3, DDX50P1, ODAPH, ZNF268, DCDC1, TMEM116, FTLP10, SNTN, METTL2B, CTD-2521M24.4, YIPF4, LRRC37A7P, ASB18, HEMK1,
SPINK9, RP11-153I24.5, AL354828.2, DNAH2, AP4S1, CFAP157, HNRNPA1P54, ZNF8, CATSPERG, GK5, CTD-3105H18.14, RNFT2, U2AF1L4, RP1-296G17.3, PCDHB1, KIAA2012, ZNF506, TRIM72, MCF2L2, ATP1A4, USHBP1, RASGRP3, CACNA1A, CMB9-22P13.1, ZNF90P3,
PSPN, ZNF793, EFCAB9, ZNF556, SLC25A16, TCTN2, RP5-994D16.11, RP11-331G2.6, MYO3B, C15orf40, SPATA17, AAMDC, CCT6B, SMAD2, TLCD2, IHO1, CNR2, DHODH, ANKUB1, RILPL1, BNIP3P37, RAET1E, SHC1P2, TSLIG3C, FGF22,
TIPE1, KCNJ15, LIPH, CFAP107, LYPD5, DISP2, CYSLTR1, CCDC30, CTC-543D15.1, CTB-134H23.3, KAT7, GOSR1, FAM221A, NAP1L6P, ZDHHC24, WDPCP, ZBTB8B, BTBD9, AC074019.2, ADAMTSL3, SNRNP35, ZNF383, TTLL9, ORC6, CCDC122,
KCNG4, CNKSR3, APOOL, YWHAQP5, ZNF791, ZNF493, CDHR4, C2orf92, TMEM192, ZNF273, RP11-209M4.1, AC073065.3, COL28A1, C5AR2, TRIM41, CA5A, ZBTB8A, LINC02210, RP11-364B6.2, AGBL2, CHST12, EBPL, C2orf81, ACBD7, FAM153CP,
MED15P9, GS1-466O4.2, DNAI1, SAG, OR7E94P, SPC25, PPIL6, CFAP52, KB-1980E6.2, ZNF562, ARMC10, SLC35E3, AFG2A, LRTOMT, TMPRSS11BNL, NPHP1, PGBD4, ORC4, RP5-1000K24.2, NKAP, FBXL18, RP11-157D18.2, FAM177A1, CRPPA, CLN3,
ZNF20, PKD1L2, GTF2IRD2, RP11-586D19.1, TOGARAM2, E2F3P2, CDKL5, SPEF2, TUBB8P11, DZANK1, ZNF396, KPNA5, MORN3, C9orf85, STK33, SPRYD4, NPFFR1, MBD5, MARVELD2, TMEM266, CCDC180, KIF6, RND1, ZNF665

Gene set: NEK5 IDG kinase ARCHS4 coexpression
